Organism: Canis lupus familiaris
Source: Gene Ontology annotations
Aspect: cellular component
Evidence codes: IBA biological aspect of ancestor; IEA electronic annotation

Genes annotated directly (8):
- A0A8I3PNY6: is active in, IBA
- A0A8I3PZH8: is active in, IBA
- ASPA (aspartoacylase): is active in, IEA
- ERMN (ermin): is active in, IBA | located in, IEA
- GPM6B (glycoprotein M6B): is active in, IBA | located in, IEA
- HSP90AA1 (heat shock protein 90 alpha family class A member 1): is active in, IBA
- PLEC (plectin): is active in, IEA
- PLP1 (proteolipid protein 1): is active in, IBA | located in, IEA

Genes annotated directly: located in, IEA (12):
PLLP, MBP, SERINC5, MYO1D, CNTN2, LOC487015, TUBB4A, BCL2, THY1, CLCN2, SIRT2, GJC2

Further genes annotated to more specific terms (10):
CLDN19, DLG1, EXOC4, ITGB1, JAM3, MPDZ, PALS1, PRKCI, PRKCZ, STX4

GO term: myelin sheath
An electrically insulating fatty layer that surrounds the axons of many neurons. It is an outgrowth of glial cells: Schwann cells supply the myelin for peripheral neurons while oligodendrocytes supply it to those of the central nervous system.
Identifier: GO:0043209
Parent terms: is a cellular anatomical structure
Child terms with annotated genes: myelin sheath abaxonal region (4); myelin sheath adaxonal region (2); compact myelin (6); lateral loop (3)
